Organism: Drosophila melanogaster
Source: Alliance of Genome Resources curated wild-type expression

Genes expressed here (1):
- repo (reversed polarity): (embryonic stage, immunohistochemistry) PMID:7768175

Structure: support cell of the dorsal bipolar dendritic cell
Glial cell that acts as a support cell for the embryonic/larval dorsal bipolar neuron.
Identifier: FBbt:00001318
Synonyms: DBD support glia; DBDG; SDBP
Parent terms: is a CNS glial cell
